Effector memory T cell, Skin, Melanoma
Homo sapiens, CellMarker 2.0

Cell Ontology: CL:0000813
Papers: Applying high-dimensional single-cell technologies to the analysis of cancer immunotherapy . Nature reviews. Clinical oncology 2020 (PMID 33277626)
Tissue: Skin
Condition: Melanoma

Marker genes (2):
- TBX21 (T-box transcription factor 21): review (PMID 33277626)
- HLA-DR: review (PMID 33277626)
